Organism: Homo sapiens
Source: miEAA, miRTarBase mature

microRNAs (73):
- hsa-miR-1178-5p
- hsa-miR-1205
- hsa-miR-1233-5p
- hsa-miR-1255a
- hsa-miR-1255b-5p
- hsa-miR-1257
- hsa-miR-125a-3p
- hsa-miR-1276
- hsa-miR-1286
- hsa-miR-1292-5p
- hsa-miR-1321
- hsa-miR-15a-5p
- hsa-miR-15b-3p
- hsa-miR-15b-5p
- hsa-miR-16-5p
- hsa-miR-191-5p
- hsa-miR-1915-3p
- hsa-miR-195-5p
- hsa-miR-1976
- hsa-miR-205-3p
- hsa-miR-2278
- hsa-miR-2355-5p
- hsa-miR-27a-3p
- hsa-miR-27b-3p
- hsa-miR-299-3p
- hsa-miR-324-5p
- hsa-miR-328-5p
- hsa-miR-3934-3p
- hsa-miR-3934-5p
- hsa-miR-424-5p
- hsa-miR-4471
- hsa-miR-451b
- hsa-miR-4523
- hsa-miR-4524a-5p
- hsa-miR-4524b-5p
- hsa-miR-4648
- hsa-miR-4654
- hsa-miR-4722-5p
- hsa-miR-4723-5p
- hsa-miR-4768-3p
- hsa-miR-4769-5p
- hsa-miR-497-5p
- hsa-miR-503-5p
- hsa-miR-505-3p
- hsa-miR-513a-5p
- hsa-miR-5187-3p
- hsa-miR-539-5p
- hsa-miR-548ad-3p
- hsa-miR-5698
- hsa-miR-6081
- hsa-miR-6134
- hsa-miR-6165
- hsa-miR-646
- hsa-miR-6729-3p
- hsa-miR-6764-5p
- hsa-miR-6778-5p
- hsa-miR-6795-5p
- hsa-miR-6825-5p
- hsa-miR-6826-5p
- hsa-miR-6838-5p
- hsa-miR-6854-5p
- hsa-miR-6870-5p
- hsa-miR-6885-5p
- hsa-miR-6887-5p
- hsa-miR-7106-5p
- hsa-miR-7109-5p
- hsa-miR-7111-5p
- hsa-miR-764
- hsa-miR-765
- hsa-miR-7854-3p
- hsa-miR-8059
- hsa-miR-873-5p
- hsa-miR-891b

microRNA set: PISD
